# phosphatidylinositol 3-kinase complex, class IB

Organism: Xenopus laevis
Source: Gene Ontology annotations
Aspect: cellular component
Evidence codes: IEA electronic annotation; ISS sequence or structural similarity

A class I phosphatidylinositol 3-kinase complex that possesses 1-phosphatidylinositol-4-phosphate 3-kinase activity; comprises a catalytic class IB phosphoinositide 3-kinase (PI3K) subunit and an associated regulatory subunit that is larger than, and unrelated to, the p85 proteins present in class IA complexes. Class IB PI3Ks are stimulated by G-proteins and do not interact with the SH2-domain containing adaptors that bind to Class IA PI3Ks.

Genes annotated directly (3):
- pik3r5.L (phosphoinositide-3-kinase regulatory subunit 5 L homeolog): part of, IEA
- pik3r5.S (phosphoinositide-3-kinase regulatory subunit 5 S homeolog): part of, IEA; ISS
- pik3r6.L (phosphoinositide-3-kinase regulatory subunit 6 L homeolog): part of, IEA

Identifier: GO:0005944
Synonyms: 1-phosphatidylinositol-4-phosphate 3-kinase, class IB complex; class IB PI3K complex; phosphoinositide 3-kinase complex, class IB
Parent terms: is a phosphatidylinositol 3-kinase complex, class I
